Organism: Danio rerio
Source: Alliance of Genome Resources disease annotations
Evidence codes: IEA electronic annotation

Associated genes (1):
- chrne (cholinergic receptor, nicotinic, epsilon): implicated via orthology, IEA based on CHRNE (Hsa), Chrne (Mmu)

Disease: congenital myasthenic syndrome 4C
A congenital myasthenic syndrome characterized by autosomal recessive inheritance of postsynaptic neuromuscular junction defects, early-onset muscle weakness, and low amplitude of the miniature endplate potential and current that has material basis in homozygous or compound heterozygous mutation in the CHRNE gene on chromosome 17p13.
Identifier: DOID:0110679
Synonyms: CMS1D; CMS4C; CMS Id; congenital myasthenic syndrome 4C, associated with acetylcholine receptor deficiency; congenital myasthenic syndrome associated with acetylcholine receptor deficiency; congenital myasthenic syndrome type Id
Parent terms: is a autosomal recessive disease; is a congenital myasthenic syndrome 4
